Organism: Homo sapiens
Source: Enrichr library DisGeNET
Set type: genes associated with a disease
Resource: https://www.disgenet.org

Genes (64):
- ACAT1 (acetyl-CoA acetyltransferase 1)
- ADH1A (alcohol dehydrogenase 1A (class I), alpha polypeptide)
- ADK (adenosine kinase)
- AHCY (adenosylhomocysteinase)
- AKT1 (AKT serine/threonine kinase 1)
- ALG1 (ALG1 chitobiosyldiphosphodolichol beta-mannosyltransferase)
- ALK (ALK receptor tyrosine kinase)
- AR (androgen receptor)
- CAV1 (caveolin 1)
- CBS (cystathionine beta-synthase)
- CDH11 (cadherin 11)
- CDH2 (cadherin 2)
- CDKN2A (cyclin dependent kinase inhibitor 2A)
- CNOT8 (CCR4-NOT transcription complex subunit 8)
- COMT (catechol-O-methyltransferase)
- CSE1L (chromosome segregation 1 like)
- CXCL8 (C-X-C motif chemokine ligand 8)
- CXCR4 (C-X-C motif chemokine receptor 4)
- DLD (dihydrolipoamide dehydrogenase)
- EGFR (epidermal growth factor receptor)
- ERBB2 (erb-b2 receptor tyrosine kinase 2)
- FAH (fumarylacetoacetate hydrolase)
- FLT3 (fms related receptor tyrosine kinase 3)
- GJA1 (gap junction protein alpha 1)
- GJA5 (gap junction protein alpha 5)
- GJB1 (gap junction protein beta 1)
- GJB2 (gap junction protein beta 2)
- GJC1 (gap junction protein gamma 1)
- GNMT (glycine N-methyltransferase)
- GSC (goosecoid homeobox)
- HGF (hepatocyte growth factor)
- HLA-DRB1 (major histocompatibility complex, class II, DR beta 1)
- IDH1 (isocitrate dehydrogenase (NADP(+)) 1)
- IFNA1 (interferon alpha 1)
- IFNA13 (interferon alpha 13)
- KLF4 (KLF transcription factor 4)
- LOC102724560 (cystathionine beta-synthase like)
- MAT1A (methionine adenosyltransferase 1A)
- MAT2A (methionine adenosyltransferase 2A)
- MET (MET proto-oncogene, receptor tyrosine kinase)
- MIR671 (microRNA 671)
- MNAT1 (MNAT1 component of CDK activating kinase)
- MT-CO2 (mitochondrially encoded cytochrome c oxidase II)
- MTRR (5-methyltetrahydrofolate-homocysteine methyltransferase reductase)
- MYO5B (myosin VB)
- NRP1 (neuropilin 1)
- PEA15 (proliferation and apoptosis adaptor protein 15)
- PIK3CA (phosphatidylinositol-4,5-bisphosphate 3-kinase catalytic subunit alpha)
- PIK3CB (phosphatidylinositol-4,5-bisphosphate 3-kinase catalytic subunit beta)
- PIK3CD (phosphatidylinositol-4,5-bisphosphate 3-kinase catalytic subunit delta)
- PIK3CG (phosphatidylinositol-4,5-bisphosphate 3-kinase catalytic subunit gamma)
- PTEN (phosphatase and tensin homolog)
- PTGS2 (prostaglandin-endoperoxide synthase 2)
- RIPK1 (receptor interacting serine/threonine kinase 1)
- RIPK3 (receptor interacting serine/threonine kinase 3)
- SMYD3 (SET and MYND domain containing 3)
- SQSTM1 (sequestosome 1)
- SRM (spermidine synthase)
- STAT3 (signal transducer and activator of transcription 3)
- TGFA (transforming growth factor alpha)
- TGFB1 (transforming growth factor beta 1)
- TIMP1 (TIMP metallopeptidase inhibitor 1)
- TP53 (tumor protein p53)
- VDR (vitamin D receptor)

Gene set: Hepatic methionine adenosyltransferase deficiency
